Relations of Homo sapiens B3GALT4 in MSigDB transcription factor motif sets, through Pathway Commons

B3GALT4 has its expression controlled by ELK1.